GO term: glyoxylate catabolic process
Species: Danio rerio
Database: Gene Ontology annotations
Description: The chemical reactions and pathways resulting in the breakdown of glyoxylate, the anion of glyoxylic acid, HOC-COOH.
Identifier: GO:0009436
Synonyms: glyoxylate breakdown; glyoxylate catabolism; glyoxylate degradation
Parent terms: is a aldehyde catabolic process; is a glyoxylate metabolic process; is a monocarboxylic acid catabolic process
Aspect: biological process
Evidence codes: IBA biological aspect of ancestor; ISS sequence or structural similarity

Genes annotated directly (1):
- hoga1 (4-hydroxy-2-oxoglutarate aldolase 1): involved in, ISS; IBA
